transferrin
Homo sapiens, Harmonizome dataset GeneRIF Biological Term Annotations

Set type: biological term
Association: gene-biological term associations from literature-supported statements describing functions of genes
Measurement: association by literature curation

Genes (64):
AAK1, ACO1, AGAP2, ARF1, ARF3, ARF4, CD4, CD81, CD9, CDC42BPA, CP, DDIT3, DNAH12, EGFR, FTL, FURIN, GAPDH, GGA1, GGA2, GGA3, HAMP, HBB, HFE, HJV, HMOX1,
HP, ICAM1, IREB2, KIF16B, LGALS3, LMTK2, LTF, MARCHF8, MYO6, NDRG1, NODAL, OPTN, PIP5K1C, PMM2, PROM1, PTGFRN, RAB11A, RAB22A, RAB4A, RAB5A, RBSN, RILP, SERPINA1, SH3BP4, SLC11A2,
SLC39A14, SLC40A1, SLC46A1, SLC9A6, TBC1D16, TF, TFAP2A, TFR2, TFRC, TG, TMPRSS6, TNF, ULK1, VDR
